pulmonary plasma cell granuloma
Homo sapiens, Rat Genome Database disease ontology annotations

A lung disease that is characterized by an inflammatory lesion that is composed of plasma cells and fibrous tissue.

Identifier: DOID:3677
Synonyms: Inflammatory Pseudotumor of Lung; Inflammatory Pulmonary Pseudotumor; Inflammatory Pulmonary Pseudotumors; lymphocytic pseudotumor of lung; Plasma Cell Granuloma of Lung; sclerosing hemangiocytoma of lung
Parent terms: is a lung disease
Evidence codes: EXP inferred from experiment

Genes annotated directly (2):
- PPFIBP1 (PPFIB scaffold protein 1): EXP from CTD PMID:21430068
- ALK (ALK receptor tyrosine kinase): EXP from CTD PMID:21430068
